Relations of Homo sapiens ANAPC2 in MSigDB transcription factor motif sets, through Pathway Commons

ANAPC2 has its expression controlled by CREB1; MYB.